Organism: Sus scrofa
Source: Gene Ontology annotations
Aspect: biological process
Evidence codes: IEA electronic annotation

Genes annotated directly: involved in, IEA (20):
- TAS2R3 (taste 2 receptor member 3)
- LOC100154902 (taste receptor type 2 member 20-like)
- TAS2R41 (taste 2 receptor member 41)
- A0A5G2QX37
- TAS2R10 (taste 2 receptor member 10)
- TAS2R4 (taste 2 receptor member 4)
- A0A5G2RA33
- TAS2R60 (taste 2 receptor member 60)
- TAS2R16 (taste 2 receptor member 16)
- TAS1R3 (taste 1 receptor member 3)
- TAS2R40 (taste 2 receptor member 40)
- TAS2R1 (taste 2 receptor member 1)
- TAS2R39 (taste 2 receptor member 39)
- CALHM3 (calcium homeostasis modulator 3)
- TAS2R7 (taste 2 receptor member 7)
- CALHM1 (calcium homeostasis modulator 1)
- TAS2R9 (taste 2 receptor member 9)
- GNG13 (G protein subunit gamma 13)
- F1SSN1
- TAS1R2 (taste 1 receptor member 2)

Further genes annotated to more specific terms (13):
- ASIC2 (acid sensing ion channel subunit 2)
- ASIC3 (acid sensing ion channel subunit 3)
- CA6 (carbonic anhydrase 6)
- GNAT2 (G protein subunit alpha transducin 2)
- GNAT3 (G protein subunit alpha transducin 3)
- LPO (lactoperoxidase)
- PKD2L1 (polycystin 2 like 1, transient receptor potential cation channel)
- RGS21 (regulator of G protein signaling 21)
- RTP1 (receptor transporter protein 1)
- RTP2 (receptor transporter protein 2)
- RTP3 (receptor transporter protein 3)
- RTP4 (receptor transporter protein 4)
- RTP5 (receptor transporter protein 5 (putative))

GO term: sensory perception of taste
The series of events required for an organism to receive a gustatory stimulus, convert it to a molecular signal, and recognize and characterize the signal. Gustation involves the direct detection of chemical composition, usually through contact with chemoreceptor cells. This is a neurological process.
Identifier: GO:0050909
Synonyms: gustation; sense of taste; taste; taste perception
Parent terms: is a sensory perception of chemical stimulus
Child terms with annotated genes: detection of chemical stimulus involved in sensory perception of taste (26); sensory perception of bitter taste (25); sensory perception of sour taste (3); sensory perception of sweet taste (5); sensory perception of umami taste (3)
